Organism: Homo sapiens
Source: ChEA3 tissue library, muscle
Content: genes co-expressed with the factor in samples of this tissue

Co-expressed genes (300):
HOXC10, SCN1B, EN1, ARX, MACROD1, TBX1, TMEM143, CACNG6, LBX1, COX6A2, IMPA2, ZNF784, SH2B2, FAM50B, FXYD1, GAMT, LRRC20, MRPS24, DVL1, DNAJB6, DBNDD2, ASB12, TCF15, LMO1, DMTN,
SAMM50, ADSS1, GOT2, MAF1, PLPP7, ASB10, CDNF, S100A1, FOXO4, TMOD4, PPM1J, PHYH, FHOD1, ST3GAL3, TMEM52, UBAC1, ENDOG, PPP1R1A, SHISA4, CLYBL, ACADS, DUSP26, DYNLL2, LDHD, HOXA10,
FBP2, CACNG1, STBD1, RTN2, NOL3, KCNA7, NUDT8, LRRC14B, SLC25A11, AIMP2, CTDNEP1, DUSP29, MECR, NKAIN1, HADH, ZNF524, DUSP13B, PRSS56, COQ9, QDPR, MYOZ3, PLAAT1, DEXI, KLHL38, ENSA,
CNKSR1, CA4, BTBD6, AVPR2, RSAD1, NDUFB10, RPP25L, ACHE, CMBL, PGAM2, WDR62, C6orf136, TMEM11, LTAP1, FAM220A, MAOB, DYRK1B, DDO, FASTK, KCNJ12, FHL3, SMDT1, SIRT3, COQ10A, NEURL1,
CPTP, GPIHBP1, TMEM38A, XTBD1, PROB1, CHRNA10, MDH2, CUTC, RPL3L, C19orf47, ANK1, GPT, SCN4B, DHPS, UBE2D4, TRIM50, SGCA, ECH1, SYPL2, ACADVL, CKM, CRAT, LSMEM1, DNASE1L1, STK25,
STAC3, USF2, TMEM233, MRPL38, ANKRD23, SEMA6C, RP11-64B16.2, KBTBD13, PEX5, CCDC28B, PEBP4, RILP, HJV, SMCO1, RPUSD4, MAP2K7, COQ3, TAL2, LSM10, KCNS3, CHCHD10, HIGD1B, TRIM7, IPO13, MAP3K10,
PERM1, NLRX1, CBX7, SNRNP25, MRPL16, PTGES3L, UBL4A, CUEDC1, NDUFS2, ECHS1, HIF1AN, C11orf71, SRRD, MYADML2, MESP1, LIN7B, DHRS7C, FITM1, TNNC2, TECR, UBE2B, ATP5F1D, NDUFS3, POLR3GL, CYC1,
PPP3CB, COQ2, HCCS, MYLK2, PRICKLE3, TCAP, COX4I2, SPRYD7, CIMIP2B, HIBADH, FKBP3, TACO1, ILRUN, ST6GALNAC2, PGM1, SOX18, ALDH5A1, MFNG, RP11-178C3.1, UQCRFS1, ESRRA, ARAF, EEF1A2, BAG1, PGP,
ATPAF1, PHKG1, GIMAP7, KANK3, MAPK12, TM6SF1, SLC24A3, TUBA8, MAP6D1, ECSIT, ATG4D, GTPBP6, MB, SIRT2, MYPOP, PAM16, NMNAT3, VPS4A, CARNS1, AGMAT, UPK3A, ACADM, TNNI2, SUCLG2, YIPF7,
DECR2, ENO3, EIF4E3, GRSF1, NDUFV1, MYOZ1, FAM78B, EIF3J, UBE2D1, NGRN, MRPS18B, CACNB1, CKMT2, PDK2, TEF, SNAPIN, GMPR, PEBP1, HOXC8, PTP4A3, C22orf39, GYS1, NIPSNAP3B, CLIC5, UCKL1,
FAM89B, ACYP2, P2RY2, TCEA3, SLC37A4, PDE4A, MTLN, C15orf61, CIMAP1D, CFAP46, FUNDC2, ORAI1, POPDC3, JSRP1, SNRNP35, RNF10, COX7A1, OSBPL1A, VDAC3, CCDC69, RNF157, RTN4IP1, TSPAN7, TAFAZZIN, DUSP28,
IDH2, SGCG, NDUFAF1, EMC6, AKTIP, ASB16, ZNF865, KEAP1, RWDD2B, HDAC11, CLEC14A, CHCHD3, ZNF511, D2HGDH, IFRD2, NPEPL1, RGMA, PYGM, GPD1, TADA2B, LINGO4, SETD3, CHCHD4, NIPSNAP2, SNAI3

Transcription factor: HOXC9 (homeobox C9)
